Gene set: Memory impairment
Species: Homo sapiens
Database: Enrichr library DisGeNET
Set type: genes associated with a disease
Resource: https://www.disgenet.org

Genes (266):
ABCA1, ABCA7, ACHE, ADA2, ADORA2A, ADRA2B, AFF1, AHSA1, AIMP2, AKAP5, ALOX15, ALOX5, ANK3, ANP32A, APH1A, APOA1, APOE, APP, ARSA, ATF4, ATN1, AVP, BACE1, BCL2, BDNF,
BIN1, BRCA1, C9orf72, CAMK4, CAMTA1, CAPN1, CARTPT, CD74, CDK20, CDK5, CDK5R1, CDKL1, CFP, CHAT, CHMP2B, CHRM1, CHRNA4, CHRNA7, CHRNB2, CLCN1, CNR1, CNR2, CNTF, COMT, CPEB1,
CPLX1, CPLX2, CREB1, CREBBP, CRK, CRTC1, CSF1, CSF1R, CSF2, CTSB, CX3CR1, CYBB, DCTN5, DEAF1, DNMT1, DNMT3A, DRD2, DTNBP1, DYRK1A, ECM1, EHMT1, EIF2AK2, EIF2AK4, EIF2B1, EIF2B2,
EIF2B3, EIF2B4, EIF2B5, EIF4E, EPHB2, ESR2, FCRL5, FGF14, FMR1, GABRA5, GAD1, GFAP, GH1, GIT1, GNE, GPR85, GRAP2, GRIA1, GRIN2B, GRM5, GRN, GRPR, GSTM1, GSTT1, HDAC1,
HDAC4, HIVEP2, HLA-DPB1, HNF4A, HRES1, HRH3, HTR1A, HTR2A, HTR6, HTR7, IGF2, IGFBP7, IL10, IL1A, IL1B, IL1RN, IL6, INS, ITM2B, KAT5, KIF17, KL, LAMC2, LCN2, LNPEP,
MAGI2, MAP2K7, MAPK1, MAPK14, MAPK3, MAPK8, MAPT, MAT2B, MCIDAS, MDK, MIF, MIR223, MME, MPO, MSC, MT-CO1, MT-CO2, MT-CO3, MT-ND1, MT-ND4, MT-ND5, MT-ND6, MT-TF, MT-TH, MT-TL1,
MT-TQ, MT-TS1, MT-TS2, MT-TW, NCAM1, NCF1, NEFM, NFE2L2, NGF, NGFR, NLGN1, NOTCH3, NPY, NQO2, NR1D1, NR4A2, NUFIP2, NUP43, OFD1, OGA, OPN1LW, PAG1, PAH, PCBP4, PDE4A,
PDE4D, PDE5A, PDGFB, PDGFRB, PDK1, PHF1, PKLR, PLA2G4A, PLA2G6, PLD2, PNOC, POLDIP2, POMC, PPARG, PPARGC1A, PRKAR1B, PRKCA, PRKCG, PRKG1, PRKN, PRMT2, PRNP, PSEN1, PSEN2, PSMC6,
PTEN, PTGS1, PTPA, PTPRC, PTPRZ1, PYCARD, QPCT, RANBP9, RBBP4, RBP1, REL, RELN, RHO, RNF19A, RPS6KA3, RPS6KB1, RRS1, S100A1, S100A9, S100B, SESN2, SHANK1, SIGMAR1, SIM1, SIM2,
SIRT1, SLC17A6, SLC17A7, SLC20A2, SLC30A3, SLC6A3, SLC6A4, SNCA, SOD1, SORL1, SPAST, SPG7, SPHK2, SQSTM1, STAT3, STH, STS, SUCLA2, SYP, TFAM, THRA, TMED9, TMEM106B, TNF, TNFRSF1A,
TOMM40, TPPP, TREM2, TRPM2, TTBK1, TTC3, TXNRD3, TYROBP, VAMP1, VCP, VEGFA, VPS13A, VPS35, WWC1, XPR1, YWHAZP5
